Cancer cell, Vocal cord, Laryngeal Squamous Cell Carcinoma
Homo sapiens, CellMarker 2.0

Cell Ontology: CL:0001064
Papers: Cellular heterogeneity landscape in laryngeal squamous cell carcinoma. International journal of cancer 2020 (PMID 32638385)
Tissue: Vocal cord
Condition: Laryngeal Squamous Cell Carcinoma

Marker genes (1):
- KRT5 (keratin 5): experiment (PMID 32638385)
